Disease: Vaginal Neoplasms
Species: Rattus norvegicus
Database: Rat Genome Database disease ontology annotations
Description: Tumors or cancer of the VAGINA.
Identifier: DOID:9006698
Synonyms: neoplasm of vagina; Vaginal Neoplasm; vaginal tumor; Vagina Neoplasm; vagina neoplasms
Parent terms: is a vaginal disease; is a Female Genital Neoplasms
Evidence codes: ISO sequence orthology

Genes annotated directly (2):
- Il2 (interleukin 2): ISO from CTD PMID:15577323
- Ifna1 (interferon, alpha 1): ISO from CTD PMID:15577323
